phagocytic cup
Homo sapiens, Harmonizome dataset GO Cellular Component Annotations 2015

An invagination of the cell membrane formed by an actin dependent process during phagocytosis. Following internalization it is converted into a phagosome. (Gene Ontology, GO_0001891)

Link: http://amigo.geneontology.org/amigo/term/GO:0001891
Set type: cellular component

Genes (17):
ABCA7, ABL2, AIF1, BIN2, CDC42SE2, CORO1A, IRGM, LCP1, MEGF10, MYO1G, PEAR1, PIP5K1C, RAC1, RACK1, SNX5, TNF, TRIP10
